GO term: dipeptide transmembrane transport
Species: Rattus norvegicus
Database: Gene Ontology annotations
Description: The directed movement of a dipeptide across a membrane by means of some agent such as a transporter or pore. A dipeptide is a combination of two amino acids linked together by a peptide (-CO-NH-) bond.
Identifier: GO:0035442
Synonyms: dipeptide membrane transport
Parent terms: is a oligopeptide transmembrane transport; is a dipeptide transport
Child terms with annotated genes: dipeptide import across plasma membrane (5)
Aspect: biological process
Evidence codes: IEA electronic annotation

Genes annotated directly (1):
- Mfsd1 (major facilitator superfamily domain containing 1): involved in, IEA

Further genes annotated to more specific terms (5):
- Slc7a11 (solute carrier family 7 member 11)
- Slc15a1 (solute carrier family 15 member 1)
- Slc15a3 (solute carrier family 15 member 3)
- Slc15a4 (solute carrier family 15 member 4)
- Slc15a2 (solute carrier family 15 member 2)
